# Coenzyme Q10

Organism: Homo sapiens
Source: Harmonizome dataset HMDB Metabolites of Enzymes
Set type: metabolite
Association: protein-metabolite associations by manual literature curation
Measurement: association by literature curation

A ubiquinone having a side chain of 10 isoprenoid units. In the naturally-occurring isomer, all isoprenyl double bonds are in the E- configuration. (Chemical Entities of Biological Interest Ontology, CHEBI_46245)

Genes (10):
- NDUFS1 (NADH:ubiquinone oxidoreductase core subunit S1)
- SDHB (succinate dehydrogenase complex iron sulfur subunit B)
- NDUFS7 (NADH:ubiquinone oxidoreductase core subunit S7)
- NDUFV1 (NADH:ubiquinone oxidoreductase core subunit V1)
- SDHA (succinate dehydrogenase complex flavoprotein subunit A)
- ETFDH (electron transfer flavoprotein dehydrogenase)
- NDUFS3 (NADH:ubiquinone oxidoreductase core subunit S3)
- NDUFS2 (NADH:ubiquinone oxidoreductase core subunit S2)
- NDUFV2 (NADH:ubiquinone oxidoreductase core subunit V2)
- NDUFS8 (NADH:ubiquinone oxidoreductase core subunit S8)

Link: http://www.hmdb.ca/metabolites/HMDB01072
